GO term: cellular response to hydroxyurea
Species: Saccharomyces cerevisiae S288C
Database: Gene Ontology annotations
Description: Any process that results in a change in state or activity of a cell (in terms of movement, secretion, enzyme production, gene expression, etc.) as a result of a hydroxyurea stimulus.
Identifier: GO:0072711
Synonyms: cellular response to HU
Parent terms: is a response to hydroxyurea; is a cellular response to nitrogen compound
Aspect: biological process
Evidence codes: IMP mutant phenotype

Genes annotated directly (1):
- ISC1 (inositol phosphosphingolipid phospholipase): involved in, IMP PMID:23620586
